# EFNA1

Organism: Homo sapiens
Source: miEAA, miRTarBase mature

microRNAs (62):
- hsa-miR-124-3p
- hsa-miR-1283
- hsa-miR-1343-5p
- hsa-miR-185-5p
- hsa-miR-187-5p
- hsa-miR-1913
- hsa-miR-200c-3p
- hsa-miR-218-5p
- hsa-miR-2392
- hsa-miR-30c-1-3p
- hsa-miR-30c-2-3p
- hsa-miR-3123
- hsa-miR-3150a-3p
- hsa-miR-3153
- hsa-miR-3169
- hsa-miR-3175
- hsa-miR-3189-5p
- hsa-miR-324-3p
- hsa-miR-335-5p
- hsa-miR-3714
- hsa-miR-4306
- hsa-miR-4484
- hsa-miR-4644
- hsa-miR-4667-5p
- hsa-miR-4668-5p
- hsa-miR-4700-5p
- hsa-miR-4758-3p
- hsa-miR-4790-3p
- hsa-miR-4794
- hsa-miR-504-3p
- hsa-miR-512-3p
- hsa-miR-541-3p
- hsa-miR-548an
- hsa-miR-5699-5p
- hsa-miR-619-3p
- hsa-miR-637
- hsa-miR-654-5p
- hsa-miR-664a-5p
- hsa-miR-6731-5p
- hsa-miR-6733-5p
- hsa-miR-6739-5p
- hsa-miR-6763-5p
- hsa-miR-6768-3p
- hsa-miR-6769a-5p
- hsa-miR-6769b-5p
- hsa-miR-6788-5p
- hsa-miR-6808-5p
- hsa-miR-6825-5p
- hsa-miR-6840-3p
- hsa-miR-6871-5p
- hsa-miR-6878-5p
- hsa-miR-6882-3p
- hsa-miR-6893-5p
- hsa-miR-7155-5p
- hsa-miR-7851-3p
- hsa-miR-8085
- hsa-miR-8089
- hsa-miR-873-5p
- hsa-miR-9-5p
- hsa-miR-92a-2-5p
- hsa-miR-939-5p
- hsa-miR-940
